Gene list: protein glycosylation (GO:0006486)
Species: Saccharomyces cerevisiae
Database: YeastEnrichr library GO Biological Process 2018
Set type: genes annotated to a Gene Ontology biological process

Genes (61):
- ALG1 (chitobiosyldiphosphodolichol beta-1,4 mannosyltransferase)
- ALG11 (alpha-1,2-mannosyltransferase ALG11)
- ALG12 (dolichyl-P-Man:Man(7)GlcNAc(2)-PP-dolichol alpha-1,6-mannosyltransferase)
- ALG2 (GDP-Man:Man(1)GlcNAc(2)-PP-dolichol alpha-1,3-mannosyltransferase)
- ALG3 (dolichyl-P-Man:Man(5)GlcNAc(2)-PP-dolichol alpha-1,3-mannosyltransferase)
- ALG5 (dolichyl-phosphate beta-glucosyltransferase)
- ALG6 (dolichyl-P-Glc:Man(9)GlcNAc(2)-PP-dolichol alpha-1,3-glucosyltransferase)
- ALG7 (UDP-N-acetylglucosamine--dolichyl-phosphate N-acetylglucosaminephosphotransferase)
- ALG8 (dolichyl-P-Glc:Glc1Man(9)GlcNAc(2)-PP-dolichol alpha-1,3-glucosyltransferase)
- ALG9 (dolichyl-P-Man:Man(6)GlcNAc(2)-PP-dolichol alpha-1,2-mannosyltransferase)
- ANP1 (Anp1p)
- CAX4 (dolichyldiphosphatase)
- CWH41 (mannosyl-oligosaccharide glucosidase)
- DIE2 (dolichyl-P-Glc:Glc(2)Man(9)GlcNAc(2)-PP-dolichol alpha-1,2- glucosyltransferase)
- EOS1 (Eos1p)
- ERD1 (Erd1p)
- GDA1 (guanosine diphosphatase)
- GNT1 (glucose N-acetyltransferase)
- KRE2 (alpha-1,2-mannosyltransferase KRE2)
- KTR1 (alpha-1,2-mannosyltransferase KTR1)
- KTR2 (mannosyltransferase KTR2)
- KTR3 (mannosyltransferase KTR3)
- KTR4 (putative mannosyltransferase)
- KTR5 (putative mannosyltransferase)
- KTR6 (putative mannosyltransferase)
- KTR7 (putative mannosyltransferase)
- MNN1 (alpha-1,3-mannosyltransferase MNN1)
- MNN10 (alpha-1,6-mannosyltransferase)
- MNN11 (alpha-1,6-mannosyltransferase)
- MNN2 (alpha-1,2-mannosyltransferase MNN2)
- MNN4 (Mnn4p)
- MNN5 (alpha-1,2-mannosyltransferase MNN5)
- MNN9 (mannosyltransferase complex subunit MNN9)
- MNT2 (alpha-1,3-mannosyltransferase MNT2)
- MNT3 (alpha-1,3-mannosyltransferase MNT3)
- MNT4 (putative alpha-1,3-mannosyltransferase)
- NUS1 (ditrans,polycis-polyprenyl diphosphate synthase)
- OCH1 (initiation-specific alpha-1,6-mannosyltransferase)
- OST1 (dolichyl-diphosphooligosaccharide--protein glycotransferase subunit OST1)
- OST2 (dolichyl-diphosphooligosaccharide-protein glycotransferase)
- OST3 (dolichyl-diphosphooligosaccharide--protein glycotransferase OST3)
- OST4 (olichyl-diphosphooligosaccharide--protein glycotransferase OST4)
- OST5 (dolichyl-diphosphooligosaccharide--protein glycotransferase subunit)
- PMI40 (mannose-6-phosphate isomerase PMI40)
- PMT2 (dolichyl-phosphate-mannose-protein mannosyltransferase PMT2)
- PMT3 (dolichyl-phosphate-mannose-protein mannosyltransferase PMT3)
- PMT4 (dolichyl-phosphate-mannose-protein mannosyltransferase)
- PMT6 (dolichyl-phosphate-mannose-protein mannosyltransferase PMT6)
- PSA1 (mannose-1-phosphate guanylyltransferase)
- RER2 (ditrans,polycis-polyprenyl diphosphate synthase)
- ROT1 (Rot1p)
- SEC53 (phosphomannomutase SEC53)
- SRT1 (ditrans,polycis-polyprenyl diphosphate synthase)
- STT3 (dolichyl-diphosphooligosaccharide--protein glycosyltransferase subunit STT3)
- SVP26 (Svp26p)
- SWP1 (dolichyl-diphosphooligosaccharide-protein glycotransferase)
- VAN1 (Van1p)
- WBP1 (dolichyl-diphosphooligosaccharide-protein glycotransferase)
- YND1 (apyrase)
- YSY6 (Ysy6p)
- YUR1 (mannosyltransferase YUR1)
